Melkersson-Rosenthal syndrome
Rattus norvegicus, Rat Genome Database disease ontology annotations

An idiopathic syndrome characterized by one or more of the following; recurrent orofacial swelling, relapsing facial paralysis, and fissured tongue (lingua plicata). The onset is usually in childhood and relapses are common. Cheilitis granulomatosa is a monosymptomatic variant of this condition. (Dermatol Clin 1996 Apr;14(2):371-9; Magalini & Magalini, Dictionary of Medical Syndromes, 4th ed, p531)

Identifier: DOID:1761
Synonyms: cheilitis granulomatosa; Cheilitis Granulomatosa, Facial Neuropathy, Orofacial Edema; cheilitis granulomatosa of Mescher-Melkersson-Rosenthal; Granulomatous Cheilitis; Macrocheilia, Facial Palsy, Edema; Melkerson Rosenthal Syndrome
Parent terms: is a urticaria; is a facial nerve disease; is a cheilitis; is a syndrome
Evidence codes: ISO sequence orthology

Genes annotated directly (1):
- RT1-CE16 (RT1 class I, locus CE16): ISO PMID:32045706
